# regulation of cell fate specification

Organism: Arabidopsis thaliana
Source: Gene Ontology annotations
Aspect: biological process
Evidence codes: IEA electronic annotation; IGI genetic interaction; IMP mutant phenotype

Any process that mediates the adoption of a specific fate by a cell.

Genes annotated directly (10):
- AT2G38070 (LOW protein: UPF0503-like protein, putative (DUF740)): involved in, IGI with AT2G38070, AT3G46990, AT5G01170, AT5G58930 PMID:37607546
- AT3G46990 (DUF740 family protein, putative (DUF740)): involved in, IGI with AT2G38070, AT3G46990, AT5G01170, AT5G58930 PMID:37607546
- AT5G01170 (hypothetical protein (DUF740)): involved in, IGI with AT2G38070, AT3G46990, AT5G01170, AT5G58930 PMID:37607546
- AT5G58930 (hypothetical protein (DUF740)): involved in, IGI with AT2G38070, AT3G46990, AT5G01170, AT5G58930 PMID:37607546
- ER: involved in, IGI with HYL1, ER PMID:37606225
- GSO1 (Leucine-rich repeat transmembrane protein kinase): involved in, IMP PMID:24123341; IEA
- GSO2 (Leucine-rich repeat transmembrane protein kinase): involved in, IMP PMID:24123341; IEA
- HYL1 (dsRNA-binding domain-like superfamily protein): involved in, IGI with HYL1, ER PMID:37606225
- NSN1 (GTP-binding family protein): acts upstream of or within, IMP PMID:36748257
- WRKY28 (WRKY DNA-binding protein 28): acts upstream of or within, IMP PMID:29288215

Further genes annotated to more specific terms (3):
SUB CPC GL2

Identifier: GO:0042659
Parent terms: is a regulation of cell fate commitment
Regulates: regulates cell fate specification
Child terms with annotated genes: negative regulation of cell fate specification (1); regulation of atrichoblast fate specification (1); regulation of trichoblast fate specification (3); positive regulation of cell fate specification (2)
